3alpha,7alpha,12alpha-trihydroxy-5beta-cholestanoyl-CoA 24-hydroxylase activity
Homo sapiens, Gene Ontology annotations

Catalysis of the reaction: (25R)-3alpha,7alpha,12alpha-trihydroxy-5beta-cholestan-26-oyl-CoA + H2O + acceptor = (24R,25R)-3alpha,7alpha,12alpha,24-tetrahydroxy-5beta-cholestan-26-oyl-CoA + reduced acceptor.

Identifier: GO:0033791
Parent terms: is a oxidoreductase activity, acting on CH or CH2 groups
Aspect: molecular function
Evidence codes: IBA biological aspect of ancestor; IDA direct assay; ISS sequence or structural similarity

Genes annotated directly (1):
- ACOX2 (acyl-CoA oxidase 2): enables, IDA PMID:27884763; ISS; IBA
